# cytoskeletal regulatory protein binding

Organism: Rattus norvegicus
Source: Gene Ontology annotations
Aspect: molecular function
Evidence codes: IEA electronic annotation; IPI physical interaction

Binding to a protein involved in modulating the reorganization of the cytoskeleton.

Genes annotated directly (2):
- Actn1 (actinin, alpha 1): enables, IPI with Cttn PMID:21210813
- Krt17 (keratin 17): enables, IEA

Identifier: GO:0005519
Parent terms: is a cytoskeletal protein binding
